Regulator: TRIM24 (tripartite motif containing 24)
Organism: Homo sapiens
Source: RegNetwork

Targets (27):
- TAF1C (TATA-box binding protein associated factor, RNA polymerase I subunit C)
- TAF7 (TATA-box binding protein associated factor 7)
- HSPA1A (heat shock protein family A (Hsp70) member 1A)
- ESR1 (estrogen receptor 1)
- CBX3 (chromobox 3)
- ESR2 (estrogen receptor 2)
- CBX5 (chromobox 5)
- VDR (vitamin D receptor)
- TAF1B (TATA-box binding protein associated factor, RNA polymerase I subunit B)
- GTF2E1 (general transcription factor IIE subunit 1)
- SUMO1 (small ubiquitin like modifier 1)
- TAF11 (TATA-box binding protein associated factor 11)
- NR2F2 (nuclear receptor subfamily 2 group F member 2)
- PML (PML nuclear body scaffold)
- HNF4A (hepatocyte nuclear factor 4 alpha)
- PGR (progesterone receptor)
- TRIM28 (tripartite motif containing 28)
- TRIM24 (tripartite motif containing 24)
- AR (androgen receptor)
- NR3C1 (nuclear receptor subfamily 3 group C member 1)
- THRA (thyroid hormone receptor alpha)
- RARA (retinoic acid receptor alpha)
- NR3C2 (nuclear receptor subfamily 3 group C member 2)
- TRIM33 (tripartite motif containing 33)
- CBX1 (chromobox 1)
- RXRA (retinoid X receptor alpha)
- ZNF10 (zinc finger protein 10)
